Apparent Mineralocorticoid Excess Syndrome
Mus musculus, SMPDB, Enrichment Map gene sets

Identifier: SMP0000717
Note: members projected from human orthologs

Genes (11):
Akr1c6, Akr1d1, Cyp11a1, Cyp11b1, Cyp11b2, Cyp17a1, Cyp21a1, Hsd11b1, Hsd11b2, Hsd3b1, Hsd3b6
